Organism: Drosophila melanogaster
Source: Gene Ontology annotations
Aspect: biological process
Evidence codes: IBA biological aspect of ancestor; IMP mutant phenotype

Genes annotated directly (3):
- CG15343 (uncharacterized protein): involved in, IBA
- sgll (sugarlethal): involved in, IMP PMID:24739647; IBA
- CG31473 (uncharacterized protein): involved in, IBA

Further genes annotated to more specific terms (1):
- Pdxk (Pyridoxal kinase)

GO term: pyridoxal 5'-phosphate biosynthetic process
The chemical reactions and pathways resulting in the formation of pyridoxal phosphate, pyridoxal phosphorylated at the hydroxymethyl group of C-5, the active form of vitamin B6.
Identifier: GO:0042823
Synonyms: active vitamin B6 biosynthesis; active vitamin B6 biosynthetic process; pyridoxal phosphate anabolism; pyridoxal phosphate biosynthesis; pyridoxal phosphate formation; pyridoxal phosphate synthesis
Parent terms: is a vitamin B6 biosynthetic process; is a pyridoxal 5'-phosphate metabolic process; is a aldehyde biosynthetic process; is a organophosphate biosynthetic process
Child terms with annotated genes: pyridoxal 5'-phosphate salvage (1)
